Lung_Joseph04_66genes
Homo sapiens, GeneSigDB

Table 2 List of downregulated genes by NaB aGenBank Accession number. bAverage fold change of three experiments. cBiological process

Tissue: Lung
Study organism: Human
Platform: Custom cDNA Array
Source paper: PMID 15318170, Table21

Genes (61):
- FES (FES proto-oncogene, tyrosine kinase)
- CD300C (CD300c molecule)
- MPP3 (MAGUK p55 scaffold protein 3)
- VEGFB (vascular endothelial growth factor B)
- ALAD (aminolevulinate dehydratase)
- GRM3 (glutamate metabotropic receptor 3)
- STAT6 (signal transducer and activator of transcription 6)
- CLCN3 (Cl-/H+ antiporter 3)
- A2M (alpha-2-macroglobulin)
- ELANE (elastase, neutrophil expressed)
- FSTL1 (follistatin like 1)
- NAMPT (nicotinamide phosphoribosyltransferase)
- IL11 (interleukin 11)
- THRA (thyroid hormone receptor alpha)
- CAPN7 (calpain 7)
- AQP1 (aquaporin 1 (Colton blood group))
- EMP3 (epithelial membrane protein 3 (MAM blood group))
- SULT1E1 (sulfotransferase family 1E member 1)
- NUCB1 (nucleobindin 1)
- HSPG2 (heparan sulfate proteoglycan 2)
- CDH11 (cadherin 11)
- NUCLEOLIN (nucleolin multifunctional protein)
- PRKAR2A (protein kinase cAMP-dependent type II regulatory subunit alpha)
- NPR1 (natriuretic peptide receptor 1)
- COL6A3 (collagen type VI alpha 3 chain)
- USP7 (ubiquitin specific peptidase 7)
- IL6 (interleukin 6)
- CDK4 (cyclin dependent kinase 4)
- G6PC1 (glucose-6-phosphatase catalytic subunit 1)
- DPP6 (dipeptidyl peptidase like 6)
- NF2 (NF2, moesin-ezrin-radixin like (MERLIN) tumor suppressor)
- C7 (complement C7)
- TUBA4A (tubulin alpha 4a)
- ABCC2 (ATP binding cassette subfamily C member 2)
- PYGL (glycogen phosphorylase L)
- ADH6 (alcohol dehydrogenase 6 (class V))
- RNF141 (ring finger protein 141)
- ACP2 (acid phosphatase 2, lysosomal)
- F10 (coagulation factor X)
- ZFP36L1 (ZFP36 like 1 zinc finger CCCH-type)
- MYL4 (myosin light chain 4)
- ATP7B (ATPase copper transporting beta)
- TXK (TXK tyrosine kinase)
- GAA (alpha glucosidase)
- CYP4A11 (cytochrome P450 family 4 subfamily A member 11)
- IRF2 (interferon regulatory factor 2)
- HMGB1 (high mobility group box 1)
- CKS1B (CDC28 protein kinase regulatory subunit 1B)
- ERCC2 (ERCC excision repair 2, TFIIH core complex helicase subunit)
- CSF1 (colony stimulating factor 1)
- ALDH1A1 (aldehyde dehydrogenase 1 family member A1)
- IFNAR2 (interferon alpha and beta receptor subunit 2)
- CUL1 (cullin 1)
- ALPK2 (alpha kinase 2)
- GMPS (guanosine monophosphate synthase)
- ELK3 (ETS transcription factor ELK3)
- THSD7A (thrombospondin type 1 domain containing 7A)
- PFKL (phosphofructokinase, liver type)
- EIF4G2 (eukaryotic translation initiation factor 4 gamma 2)
- TIMP3 (TIMP metallopeptidase inhibitor 3)
- THBS4 (thrombospondin 4)
